# regulation of protein localization to cell surface

Organism: Macaca mulatta
Source: Gene Ontology annotations
Aspect: biological process
Evidence codes: IEA electronic annotation

Any process that modulates the frequency, rate or extent of protein localization to the cell surface.

Genes annotated directly: involved in, IEA (4):
- CTNNB1 (catenin beta 1)
- EGF (epidermal growth factor)
- HFE (homeostatic iron regulator)
- RAB11B (RAB11B, member RAS oncogene family)

Further genes annotated to more specific terms (19):
ACTN2, AKT1, ARF6, CACHD1, COMMD1, GPD1L, GPM6B, HSP90AB1, LEPROT, MAP1A, NEDD4L, PICALM, RANGRF, RIC3, SNX33, STX3, TAX1BP3, TMEM35A, TNF

Identifier: GO:2000008
Synonyms: regulation of protein localisation at cell surface; regulation of protein localization at cell surface
Parent terms: is a regulation of protein localization
Regulates: regulates protein localization to cell surface
Child terms with annotated genes: negative regulation of protein localization to cell surface (9); positive regulation of protein localization to cell surface (11)
